Organism: Homo sapiens
Source: MSigDB C2, Enrichment Map gene sets

Genes (19):
- RB1 (RB transcriptional corepressor 1)
- TFDP1 (transcription factor Dp-1)
- CDKN2B (cyclin dependent kinase inhibitor 2B)
- SMAD4 (SMAD family member 4)
- CDKN1A (cyclin dependent kinase inhibitor 1A)
- ATM (ATM serine/threonine kinase)
- CDK4 (cyclin dependent kinase 4)
- CCND1 (cyclin D1)
- CCNE1 (cyclin E1)
- CDKN2A (cyclin dependent kinase inhibitor 2A)
- ATR (ATR checkpoint kinase)
- GSK3B (glycogen synthase kinase 3 beta)
- CDK6 (cyclin dependent kinase 6)
- CDK2 (cyclin dependent kinase 2)
- DHFR (dihydrofolate reductase)
- TGFB1 (transforming growth factor beta 1)
- CDKN1B (cyclin dependent kinase inhibitor 1B)
- HDAC1 (histone deacetylase 1)
- CDK1 (cyclin dependent kinase 1)

Pathway: BIOCARTA_G1_PATHWAY
